# ribosomal small subunit export from nucleus

Organism: Schizosaccharomyces pombe
Source: Gene Ontology annotations
Aspect: biological process
Evidence codes: IBA biological aspect of ancestor; IEA electronic annotation

The directed movement of a ribosomal small subunit from the nucleus into the cytoplasm.

Genes annotated directly (1):
- nup82 (linker nucleoporin Nup82): involved in, IEA; IBA

Genes annotated directly: involved in, IBA (5):
bud23, crm1, ltv1, nop9, spi1

Identifier: GO:0000056
Synonyms: ribosomal small subunit export from cell nucleus; ribosomal small subunit export out of nucleus; ribosomal small subunit transport from nucleus to cytoplasm; ribosomal small subunit-nucleus export
Parent terms: is a ribosomal subunit export from nucleus
